# Stress ulcer of stomach

Organism: Homo sapiens
Source: DisGeNET, all sources
Class: Disease or Syndrome

Score below 0.1, mostly text-mined (14):
CRK MAPK14 EDN1 MAPK1 RELA SYT1 TNF AIMP2 GRAP2 AHSA1 RNF19A POLDIP2 GORASP1 WNK1

UMLS: C0400807
